Organism: Drosophila melanogaster
Source: Gene Ontology annotations
Aspect: molecular function
Evidence codes: IBA biological aspect of ancestor; ISS sequence or structural similarity; NAS non-traceable author statement

Genes annotated directly (1):
- dare (defective in the avoidance of repellents): enables, NAS PMID:10498693; ISS; IBA

GO term: ferredoxin-NADP+ reductase activity
Catalysis of the reaction: 2 reduced [2Fe-2S]-[ferredoxin] + NADP+ + H+ = 2 oxidized [2Fe-2S]-[ferredoxin] + NADPH.
Identifier: GO:0004324
Synonyms: ferredoxin-NADP reductase activity
Parent terms: is a ferredoxin-[NAD(P)H] reductase activity
